Organism: Homo sapiens
Source: Harmonizome dataset HMDB Metabolites of Enzymes
Set type: metabolite
Association: protein-metabolite associations by manual literature curation
Measurement: association by literature curation

Genes (34):
PNPLA4 LIPA LIPC CPT1A DGAT2 CD36 CETP P4HB CEL APOA1 LIPF PNLIPRP1 APOE PNLIP LIPG APOB DGAT1 PNPLA3 MOGAT1 CPT2 MOGAT3 MOGAT2 APOC3 MTTP LIPE
MGLL PLB1 CPT1B SLC27A1 CES1 LPL APOA5 APOA4 PNLIPRP2

Set: TG(20:2n6/22:5(4Z,7Z,10Z,13Z,16Z)/20:4(8Z,11Z,14Z,17Z))
Link: http://www.hmdb.ca/metabolites/HMDB53558
